Inferior pubic ramus hypoplasia
Homo sapiens, Human Phenotype Ontology gene annotations

Underdevelopment of the lower branch of the pubis bone (inferior pubic ramus).

Identifier: HP:0008823
Synonyms: Hypoplastic inferior pubic rami
Parent terms: is a Hypoplastic pubic ramus

Genes with this phenotype in their diseases (1):
- KAT6B (lysine acetyltransferase 6B): genitopatellar syndrome (OMIM:606170)
